# Chromosome UScaf1267

Organism: Sus scrofa
Source: miEAA, miRBase Chromosomes precursor

microRNAs (1):
- ssc-mir-218-2
